Epithelial cell:Embryoid Body
Homo sapiens, Enrichr library CellMarker Augmented 2021

Set type: marker genes of a cell type
Resource: http://biocc.hrbmu.edu.cn/CellMarker/

Genes (101):
ADGRL2, ALDH7A1, AMOTL2, ANK2, ANTXR1, ASAP3, BMPR1A, BOC, CAP2, CHST3, COL12A1, COL16A1, COL21A1, COL4A1, COL4A2, COL4A5, COL4A6, CSRP2, CTTNBP2NL, DCLK1, DMD, DPYSL3, DST, EDNRA, EFEMP1,
EFS, EGFR, EML1, ENAH, ENTREP1, EPB41L1, FAT1, FBLN1, FERMT2, FIBIN, FIGN, FSTL1, GAREM1, GJA1, GLI3, GNG12, HSPB8, ID4, IGFBP5, ITSN1, KIAA1217, LIFR, LRIG3, LRP4, MAGI1,
MARK1, MID1, MPDZ, MXRA5, MYO10, NAV2, NCKAP1, NOTCH3, OBSL1, PALLD, PAMR1, PARVA, PCDH18, PCDH7, PDPN, PDZRN3, PLPP3, PLS3, PPP2R3A, PRICKLE2, PTN, PTPN21, PTPRG, PTPRZ1, RASAL2,
RASSF8, RND3, ROBO1, SCARA3, SEMA6D, SERTAD4, SFRP1, SH3D19, SLC16A2, SLIT2, STOX2, SULF1, SVEP1, TACC2, TEAD1, TENM3, TFAP2C, TIMP3, TJP1, TMEM47, TNC, TRIM2, TUSC3, WNT5A, YAP1,
ZNF462
